# normal glucosyltransferase activity

Organism: Schizosaccharomyces pombe
Source: PomBase single-locus phenotype annotations

A molecular function phenotype in which the observed rate of a glucosyltransferase activity is normal (i.e. indistinguishable from wild type).

Genes whose perturbation gives this phenotype (2):
- bgs4 (cell wall and secondary septum 1,6 branched 1,3-beta-glucan synthase catalytic subunit Bgs4): cwg1-1 (unknown, Not assayed or wild type, Enzyme assay data) PMID:1828464
- cwg2 (geranylgeranyltransferase type 1 beta subunit Cwg2): cwg2-1 (amino_acid_mutation, Not assayed or wild type, Enzyme assay data) PMID:1828464

Identifier: FYPO:0001086
Parent terms: is a normal catalytic activity
